Collagen I (COL1A2)
Therapeutic Target Database, clinical trial target

Gene: COL1A2
Synonyms: Collagen alpha-2(I) chain; Alpha-2 type I collagen
Function: Type I collagen is a member of group I collagen (fibrillar forming collagen).

Drugs by highest clinical status
Phase 2: Solubilized type 1 native bovine collagen (modulator)
